Combined immunodeficiency due to DOCK8 deficiency ORPHA:217390
Homo sapiens, Enrichr library Orphanet Augmented 2021

Set type: genes associated with a disease
Resource: http://www.orphadata.org/

Genes (101):
- ACAP1 (ArfGAP with coiled-coil, ankyrin repeat and PH domains 1)
- AIF1 (allograft inflammatory factor 1)
- AOAH (acyloxyacyl hydrolase)
- APOBR (apolipoprotein B receptor)
- ARHGAP15 (Rho GTPase activating protein 15)
- ARHGAP25 (Rho GTPase activating protein 25)
- ARHGAP30 (Rho GTPase activating protein 30)
- ARHGAP9 (Rho GTPase activating protein 9)
- ARL11 (ARF like GTPase 11)
- BIN2 (bridging integrator 2)
- BTK (Bruton tyrosine kinase)
- C11orf21 (chromosome 11 open reading frame 21)
- C16orf54 (chromosome 16 open reading frame 54)
- CD244 (CD244 molecule)
- CD300A (CD300a molecule)
- CD37 (CD37 molecule)
- CD48 (CD48 molecule)
- CD52 (CD52 molecule)
- CD53 (CD53 molecule)
- CD84 (CD84 molecule)
- CD86 (CD86 molecule)
- CR1 (complement C3b/C4b receptor 1 (Knops blood group))
- CSF2RB (colony stimulating factor 2 receptor subunit beta)
- CTSS (cathepsin S)
- CYBB (cytochrome b-245 beta chain)
- CYTH4 (cytohesin 4)
- CYTIP (cytohesin 1 interacting protein)
- DAPP1 (dual adaptor of phosphotyrosine and 3-phosphoinositides 1)
- DOCK8 (dedicator of cytokinesis 8)
- DOK2 (docking protein 2)
- DPEP2 (dipeptidase 2)
- EVI2B (ecotropic viral integration site 2B)
- FCGR2B (Fc gamma receptor IIb)
- FGD2 (FYVE, RhoGEF and PH domain containing 2)
- FGD3 (FYVE, RhoGEF and PH domain containing 3)
- FGR (FGR proto-oncogene, Src family tyrosine kinase)
- FYB1 (FYN binding protein 1)
- GMFG (glia maturation factor gamma)
- GPR132 (G protein-coupled receptor 132)
- GPR183 (G protein-coupled receptor 183)
- GPR65 (G protein-coupled receptor 65)
- GVINP1 (GTPase, very large interferon inducible pseudogene 1)
- HCLS1 (hematopoietic cell-specific Lyn substrate 1)
- IKZF1 (IKAROS family zinc finger 1)
- IL10RA (interleukin 10 receptor subunit alpha)
- IL12RB1 (interleukin 12 receptor subunit beta 1)
- IL16 (interleukin 16)
- IL2RG (interleukin 2 receptor subunit gamma)
- INPP5D (inositol polyphosphate-5-phosphatase D)
- IRAG2 (inositol 1,4,5-triphosphate receptor associated 2)
- ITGAL (integrin subunit alpha L)
- ITGAM (integrin subunit alpha M)
- ITGAX (integrin subunit alpha X)
- ITGB2 (integrin subunit beta 2)
- JAML (junction adhesion molecule like)
- KLHL6 (kelch like family member 6)
- LAIR1 (leukocyte associated immunoglobulin like receptor 1)
- LAPTM5 (lysosomal protein transmembrane 5)
- LCP1 (lymphocyte cytosolic protein 1)
- LCP2 (lymphocyte cytosolic protein 2)
- LILRB1 (leukocyte immunoglobulin like receptor B1)
- LILRB2 (leukocyte immunoglobulin like receptor B2)
- LST1 (leukocyte specific transcript 1)
- LY9 (lymphocyte antigen 9)
- MNDA (myeloid cell nuclear differentiation antigen)
- MYO1F (myosin IF)
- MYO1G (myosin IG)
- NCF1 (neutrophil cytosolic factor 1)
- NCF1B (neutrophil cytosolic factor 1B (pseudogene))
- NCF1C (neutrophil cytosolic factor 1C (pseudogene))
- NCF4 (neutrophil cytosolic factor 4)
- NCKAP1L (NCK associated protein 1 like)
- PARVG (parvin gamma)
- PIK3CG (phosphatidylinositol-4,5-bisphosphate 3-kinase catalytic subunit gamma)
- PIK3R5 (phosphoinositide-3-kinase regulatory subunit 5)
- PLEK (pleckstrin)
- PSTPIP1 (proline-serine-threonine phosphatase interacting protein 1)
- PTPN6 (protein tyrosine phosphatase non-receptor type 6)
- PTPN7 (protein tyrosine phosphatase non-receptor type 7)
- PTPRC (protein tyrosine phosphatase receptor type C)
- RASAL3 (RAS protein activator like 3)
- RASSF5 (Ras association domain family member 5)
- RCSD1 (RCSD domain containing 1)
- RNASE6 (ribonuclease A family member 6)
- SAMSN1 (SAM domain, SH3 domain and nuclear localization signals 1)
- SASH3 (SAM and SH3 domain containing 3)
- SLA (Src like adaptor)
- SLAMF1 (signaling lymphocytic activation molecule family member 1)
- SLAMF6 (SLAM family member 6)
- SNX20 (sorting nexin 20)
- SPI1 (Spi-1 proto-oncogene)
- SPN (sialophorin)
- TAGAP (T cell activation RhoGTPase activating protein)
- TASL (TLR adaptor interacting with endolysosomal SLC15A4)
- TIPE2 (TNF alpha induced protein 8 like 2)
- TMC8 (transmembrane channel like 8)
- TRAF3IP3 (TRAF3 interacting protein 3)
- TYROBP (transmembrane immune signaling adaptor TYROBP)
- VAV1 (vav guanine nucleotide exchange factor 1)
- WAS (WASP actin nucleation promoting factor)
- WDFY4 (WDFY family member 4)
